MACROH2A2 (Homo sapiens): relations recorded in curated interaction databases

MACROH2A2 interacts with APLF (IntAct/BioGRID) [PMID 26186194, 28514442, 33961781]; BBX (IntAct/BioGRID) [PMID 28514442, 33961781]; BMS1 (IntAct/BioGRID) [PMID 28514442, 33961781]; BRD2 (BioGRID) [PMID 30554943, 31753913]; BRD3 (BioGRID) [PMID 30554943, 31753913]; BRD4 (BioGRID) [PMID 30554943]; BRIX1 (IntAct/BioGRID) [PMID 28514442, 33961781]; CBX5 (BioGRID) [PMID 22939629]; CCNF (BioGRID) [PMID 36114006]; CCNT1 (IntAct/BioGRID) [PMID 28514442, 33961781]; CCNT2 (IntAct/BioGRID) [PMID 28514442, 33961781]; CDC37 (IntAct) [PMID 25036637]; CDKN2AIP (IntAct/BioGRID) [PMID 28514442, 33961781]; CEBPZ (IntAct/BioGRID) [PMID 28514442, 33961781]; CENPC (IntAct/BioGRID) [PMID 28514442, 33961781]; CENPQ (IntAct/BioGRID) [PMID 28514442, 33961781]; CGAS (BioGRID) [PMID 30471916]; CHD4 (BioGRID) [PMID 32744500]; CHMP4B (BioGRID) [PMID 31586073]; CHMP4C (BioGRID) [PMID 31586073]; CIT (BioGRID) [PMID 31586073]; COX15 (IntAct/BioGRID) [PMID 29128334]; CUL7 (BioGRID) [PMID 24711643]; DDX18 (IntAct/BioGRID) [PMID 28514442, 33961781]; DDX21 (IntAct/BioGRID) [PMID 28514442].
MACROH2A2 interacts with DDX24 (IntAct/BioGRID) [PMID 28514442, 33961781]; DDX31 (IntAct/BioGRID) [PMID 28514442]; DDX51 (IntAct/BioGRID) [PMID 28514442, 33961781]; DHX57 (IntAct/BioGRID) [PMID 28514442]; DIDO1 (BioGRID) [PMID 22939629]; DKC1 (IntAct/BioGRID) [PMID 28514442]; DLST (IntAct/BioGRID) [PMID 29128334]; DNAAF2 (IntAct/BioGRID) [PMID 26186194, 28514442, 33961781]; EBNA1BP2 (IntAct/BioGRID) [PMID 28514442, 33961781]; ECT2 (BioGRID) [PMID 31586073]; EED (BioGRID) [PMID 24457600]; ESCO2 (BioGRID) [PMID 30779731]; EZH2 (IntAct/DIP) [PMID 19734898]; FAM133A (IntAct/BioGRID) [PMID 32296183]; FMR1 (IntAct) [PMID 31413325]; FOXE1 (IntAct/BioGRID) [PMID 25609649]; FTL (BioGRID) [PMID 33961781]; GATA4 (BioGRID) [PMID 35182466]; GLYR1 (IntAct/BioGRID) [PMID 28514442, 33961781]; GPM6A (BioGRID) [PMID 33961781]; GTPBP4 (IntAct/BioGRID) [PMID 28514442]; H1-0 (BioGRID) [PMID 35271311]; H2AC21 (IntAct/BioGRID) [PMID 28514442, 33961781]; H2AC4 (BioGRID) [PMID 33961781]; H2AC8 (BioGRID) [PMID 33961781].
MACROH2A2 interacts with H2AZ1 (BioGRID) [PMID 28242625, 35271311]; H2BC1 (IntAct/BioGRID) [PMID 26186194, 28514442, 33961781]; H2BC10 (BioGRID) [PMID 33961781, 34079125]; H2BC11 (BioGRID) [PMID 33961781]; H2BC15 (IntAct/BioGRID) [PMID 32296183]; H2BC21 (BioGRID) [PMID 35271311]; H2BC26 (BioGRID) [PMID 33961781]; H2BC4 (BioGRID) [PMID 33961781, 34079125]; H2BC6 (BioGRID) [PMID 33961781, 34079125]; H2BC7 (BioGRID) [PMID 33961781, 34079125]; H2BC8 (BioGRID) [PMID 33961781, 34079125]; H3-3A (BioGRID) [PMID 33961781]; H3-3B (BioGRID) [PMID 33961781]; H3-7 (IntAct/BioGRID) [PMID 28514442, 33961781]; H3C1 (IntAct/BioGRID) [PMID 25281560, 33961781, 34079125]; H3C10 (IntAct/BioGRID) [PMID 25281560, 33961781, 34079125]; H3C11 (IntAct/BioGRID) [PMID 25281560, 33961781, 34079125]; H3C12 (IntAct/BioGRID) [PMID 25281560, 33961781, 34079125]; H3C2 (IntAct/BioGRID) [PMID 25281560, 33961781, 34079125]; H3C3 (IntAct/BioGRID) [PMID 25281560, 33961781, 34079125]; H3C4 (IntAct/BioGRID) [PMID 25281560, 33961781, 34079125]; H3C6 (IntAct/BioGRID) [PMID 25281560, 33961781, 34079125]; H3C7 (IntAct/BioGRID) [PMID 25281560, 33961781, 34079125]; H3C8 (IntAct/BioGRID) [PMID 25281560, 33961781, 34079125]; H4C1 (BioGRID) [PMID 33961781].
MACROH2A2 interacts with H4C11 (BioGRID) [PMID 33961781]; H4C12 (BioGRID) [PMID 33961781]; H4C13 (BioGRID) [PMID 33961781]; H4C14 (BioGRID) [PMID 33961781]; H4C15 (BioGRID) [PMID 33961781]; H4C16 (BioGRID) [PMID 33961781]; H4C2 (BioGRID) [PMID 33961781]; H4C3 (BioGRID) [PMID 33961781]; H4C4 (BioGRID) [PMID 33961781]; H4C5 (BioGRID) [PMID 33961781]; H4C6 (BioGRID) [PMID 33961781]; H4C8 (BioGRID) [PMID 33961781]; H4C9 (BioGRID) [PMID 33961781]; HDAC2 (IntAct/DIP) [PMID 19734898]; HDGF (BioGRID) [PMID 21907836]; HDGFL2 (BioGRID) [PMID 33961781]; HEXIM1 (IntAct/BioGRID) [PMID 28514442, 33961781]; HMGA1 (BioGRID) [PMID 35271311]; HMGB1 (IntAct/BioGRID) [PMID 29721183]; HMGN2 (BioGRID) [PMID 35271311]; HMGN4 (BioGRID) [PMID 33961781]; HMGN5 (BioGRID) [PMID 35271311]; HNRNPL (BioGRID) [PMID 28611215]; IFI16 (BioGRID) [PMID 25693804]; IPO9 (IntAct/BioGRID) [PMID 28514442, 33961781].
MACROH2A2 interacts with JUN (IntAct) [PMID 25609649]; KIF14 (BioGRID) [PMID 31586073]; KIF20A (BioGRID) [PMID 31586073]; KIF23 (BioGRID) [PMID 31586073]; KLHL20 (BioGRID) [PMID 33961781]; LARP7 (BioGRID) [PMID 33961781]; LLPH (BioGRID) [PMID 33961781]; LMNB1 (BioGRID) [PMID 35271311]; MACROH2A1 (IntAct/DIP/BioGRID) [PMID 19734898, 28242625, 28514442, 33961781]; MAK16 (IntAct/BioGRID) [PMID 28514442, 33961781]; MAP2K5 (IntAct/BioGRID) [PMID 32707033]; MAPT (IntAct) [PMID 35063084]; MCM2 (IntAct/BioGRID) [PMID 28514442, 33961781]; MCM4 (IntAct/BioGRID) [PMID 28514442]; MED27 (BioGRID) [PMID 35271311]; MERTK (IntAct/BioGRID) [PMID 35384245]; MMS22L (IntAct/BioGRID) [PMID 28514442, 33961781]; MRPL34 (IntAct/BioGRID) [PMID 28514442]; MRTO4 (IntAct/BioGRID) [PMID 28514442]; MYBBP1A (IntAct/BioGRID) [PMID 28514442, 33961781]; MYC (BioGRID) [PMID 29467282, 35013218]; MYCN (BioGRID) [PMID 35013218]; NECAP1 (BioGRID) [PMID 35271311]; NIP7 (BioGRID) [PMID 33961781]; NKAPD1 (IntAct/BioGRID) [PMID 28514442].
MACROH2A2 interacts with NLE1 (IntAct/BioGRID) [PMID 28514442]; NOC2L (BioGRID) [PMID 33961781]; NOC3L (IntAct/BioGRID) [PMID 28514442, 33961781]; NOP2 (IntAct/BioGRID) [PMID 28514442]; NPM1 (BioGRID) [PMID 30532072, 35271311]; NR3C1 (BioGRID) [PMID 28611094, 31182584]; NSA2 (IntAct/BioGRID) [PMID 28514442]; NUCKS1 (BioGRID) [PMID 35271311]; NUFIP1 (IntAct/BioGRID) [PMID 26186194, 28514442, 33961781]; NUMA1 (BioGRID) [PMID 35271311]; NUPR1 (BioGRID) [PMID 32780723]; OBSL1 (BioGRID) [PMID 24711643]; PARP1 (BioGRID) [PMID 35271311]; PARP2 (IntAct/BioGRID) [PMID 28514442, 33961781]; PATZ1 (IntAct/BioGRID) [PMID 28514442, 33961781]; PDCD11 (IntAct/BioGRID) [PMID 28514442, 33961781]; PIPSL (BioGRID) [PMID 33961781]; PLEKHA4 (BioGRID) [PMID 31091453]; PML (BioGRID) [PMID 30532072]; PPAN (IntAct/BioGRID) [PMID 28514442]; PPM1G (IntAct/BioGRID) [PMID 28514442, 33961781]; PRC1 (BioGRID) [PMID 31586073]; PRKG1 (IntAct/BioGRID) [PMID 32707033]; PRP4K (IntAct/BioGRID) [PMID 28514442, 33961781]; PUM3 (IntAct/BioGRID) [PMID 28514442, 33961781].
MACROH2A2 interacts with PURB (IntAct/BioGRID) [PMID 28514442, 33961781]; PYHIN1 (IntAct/BioGRID) [PMID 25665578]; RAD17 (BioGRID) [PMID 35271311]; RAD18 (BioGRID) [PMID 31076518]; RARA (BioGRID) [PMID 30532072, 35271311]; RBM19 (IntAct/BioGRID) [PMID 28514442, 33961781]; RBM28 (IntAct/BioGRID) [PMID 28514442, 33961781]; RBM34 (IntAct/BioGRID) [PMID 28514442, 33961781]; RBM39 (BioGRID) [PMID 28302793]; REXO4 (IntAct/BioGRID) [PMID 28514442, 33961781]; RFC1 (IntAct/BioGRID) [PMID 28514442]; RIOX2 (IntAct/BioGRID) [PMID 28514442]; RPF1 (IntAct/BioGRID) [PMID 28514442, 33961781]; RPF2 (IntAct/BioGRID) [PMID 28514442, 33961781]; RPL15 (IntAct/BioGRID) [PMID 28514442]; RPL26 (BioGRID) [PMID 33961781]; RPL26L1 (IntAct/BioGRID) [PMID 28514442, 33961781]; RPL3 (IntAct/BioGRID) [PMID 28514442]; RPL37A (IntAct/BioGRID) [PMID 28514442]; RPL4 (IntAct/BioGRID) [PMID 28514442]; RPL7A (IntAct/BioGRID) [PMID 28514442, 33961781]; RPL7L1 (IntAct/BioGRID) [PMID 28514442, 33961781]; RPL8 (IntAct/BioGRID) [PMID 28514442]; RPLP0 (IntAct/BioGRID) [PMID 28514442, 33961781]; RPLP2 (BioGRID) [PMID 33961781].
MACROH2A2 interacts with RPS13 (IntAct/BioGRID) [PMID 28514442]; RRP8 (IntAct/BioGRID) [PMID 28514442, 33961781]; RRS1 (IntAct/BioGRID) [PMID 28514442, 33961781]; RSBN1 (IntAct/BioGRID) [PMID 28514442, 33961781]; RUVBL2 (BioGRID) [PMID 35271311]; SBF2 (IntAct/BioGRID) [PMID 27880917]; SNCA (BioGRID) [PMID 36634849]; SNIP1 (BioGRID) [PMID 30404004]; SPTY2D1 (IntAct/BioGRID) [PMID 28514442, 33961781]; SRPK2 (IntAct/BioGRID) [PMID 32707033]; SSRP1 (IntAct/BioGRID) [PMID 28514442, 33961781, 35271311]; SUPT16H (IntAct/BioGRID) [PMID 28514442, 33961781]; SUZ12 (IntAct/DIP/BioGRID) [PMID 19734898, 24457600]; TEAD2 (IntAct/BioGRID) [PMID 25609649]; TENT4B (BioGRID) [PMID 33961781]; TEX10 (IntAct/BioGRID) [PMID 28514442, 33961781]; TOMM70 (IntAct) [PMID 36217030]; TONSL (IntAct/BioGRID) [PMID 28514442, 33961781]; TOP1 (BioGRID) [PMID 35271311]; TOP2A (BioGRID) [PMID 35271311]; TRIM24 (BioGRID) [PMID 31753913]; TRIM26 (IntAct/BioGRID) [PMID 28514442, 33961781]; TRMT1L (IntAct/BioGRID) [PMID 28514442, 33961781]; TUBA8 (IntAct/BioGRID) [PMID 28514442, 33961781]; URB1 (IntAct/BioGRID) [PMID 28514442, 33961781].
MACROH2A2 interacts with URB2 (IntAct/BioGRID) [PMID 28514442, 33961781]; VRK1 (BioGRID) [PMID 35271311]; WDR76 (BioGRID) [PMID 31353912]; WWP1 (IntAct/BioGRID) [PMID 21988832]; XPC (IntAct/BioGRID) [PMID 28514442, 33961781]; ZBTB2 (BioGRID) [PMID 33301849]; ZC3H18 (BioGRID) [PMID 29298432]; ZC3H8 (IntAct/BioGRID) [PMID 28514442]; ZCCHC17 (IntAct/BioGRID) [PMID 28514442, 33961781]; ZFP62 (IntAct/BioGRID) [PMID 28514442, 33961781]; ZMYND8 (BioGRID) [PMID 31753913]; ZNF189 (IntAct/BioGRID) [PMID 28514442, 33961781]; ZNF22 (BioGRID) [PMID 33961781]; ZNF770 (IntAct/BioGRID) [PMID 28514442, 33961781]; ZRANB1 (BioGRID) [PMID 35944360].